# POLR2A cerebellum mm9

Organism: Mus musculus
Source: Enrichr library ENCODE TF ChIP-seq 2015
Set type: target genes near binding peaks of a transcription factor in ChIP experiments
Resource: http://genome.ucsc.edu/ENCODE/downloads.html

Genes (2000):
1500004A13Rik, 1600023N17Rik, 1700003E16Rik, 1700045I19RIK, 1700048O20Rik, 1700108J01Rik, 1700120K04Rik, 1810009A15Rik, 2210408F21Rik, 2310009B15Rik, 2310022B05Rik, 2310030G06Rik, 2310069G16Rik, 2610005L07Rik, 2700099C18Rik, 2810429I04Rik, 2900005J15Rik, 3300002I08Rik, 4632415L05Rik, 4632428C04Rik, 4833428L15Rik, 4833439L19Rik, 4930449E18Rik, 4930481A15Rik, 4930488L21Rik,
4930503L19Rik, 4930509E16Rik, 4930512B01Rik, 4930549G23Rik, 4930555B11Rik, 4930556M19Rik, 4933404O12Rik, 4933412E12Rik, 5730408K05Rik, 6530402F18Rik, 6530411M01Rik, 9330111N05Rik, 9330133O14Rik, 9330175M20Rik, 9430021M05Rik, 9430041J12Rik, 9930012K11Rik, A330023F24Rik, A330102I10Rik, A630089N07Rik, A730008H23Rik, A730056A06Rik, A830052D11Rik, A930011G23Rik, A930015D03Rik,
A930018P22Rik, A930024E05Rik, AA414768, AA987161, Aadat, Aard, Abca1, Abca8b, Abcc4, Abcg4, Abhd17c, Abhd18, Abraxas2, Accs, Acer2, Ache, Ackr3, Acot1, Acot6, Acsl5, Acsl6, Actg1, Actn2, Acvr2b, Adam19,
Adamts10, Adamts15, Adamts17, Adamts4, Adamts6, Adamtsl4, Adap1, Adarb2, Adcy5, Adgra1, Adgra2, Adgrb1, Adipor2, Adm, Adrb1, Adss1, Afap1l1, Afap1l2, Afdn, Aff2, Aff4, Afg3l1, Aga, Agap1, Agap2,
Agbl2, Ager, Agfg2, Agrn, Ahsa2, AI429214, AI464131, AI480653, AI506816, AI854517, Ak4, Ak8, Akain1, Akap12, Akap5, Akap6, Akap9, Akirin2, Akr1b1, Alcam, Aldh18a1, Aldh1l1, Aldh1l2, Aldh2, Alg3,
Alkbh8, Alox8, Aloxe3, Als2cl, Alyref2, Amh, Amigo2, Amotl1, Ampd3, Amt, Anapc7, Angpt1, Ank3, Ankle1, Ankmy2, Ankrd10, Ankrd11, Ankrd13d, Ankrd29, Ankrd40, Ankrd44, Ano10, Ano8, Dao, Aox1,
Ap1b1, Ap1s1, Ap1s3, Ap2a1, Ap5s1, Apeh, Apex1, Aph1c, Apln, Aplp2, Aqp6, Arap1, Arf4, Arfgap1, Arfgef1, Arg2, Arhgap19, Arhgap31, Arhgap33, Arhgef1, Arid1a, Arid2, Arid5b, Arih1, Arih2,
Armcx1, Armcx3, Armcx5, Arnt2, Arpin, Arpp21, Arrdc1, Arxes1, Arxes2, Asah2, Ascc2, Asl, Aspdh, Astn1, Asxl3, Atad2, Atf6, Atf6b, Atic, Atp11c, Atp2b2, Atp5mc1, Atraid, Atrx, Atxn7l2,
AU023871, Avil, B230206H07Rik, B3galt2, B3glct, B3gnt2, B3gnt4, B430319G15Rik, B630019K06Rik, Bag3, Bambi-ps1, Barhl1, Baz2b, BB557941, BC005764, BC017158, BC020402, BC051142, BC055324, BC096441, Bcan, Bcl2, Bcl9, Bcl9l, Bcs1l,
Bend3, Bet1, Bex2, Bex3, Bhlha9, Bhlhb9, Bicdl1, Blvrb, Bmpr2, Bora, Braf, Brd10, Brms1, Brpf1, Brsk1, Btbd1, Btbd19, Btd, Btrc, Bzw1, C030006K11Rik, C1qtnf12, C2cd4b, C630043F03Rik, Ca2,
Ca9, Cables1, Cables2, Cachd1, Cacna1i, Cacng2, Cacng5, Calb1, Calcrl, Caln1, Calr, Camk1g, Capza2, Carhsp1, Carm1, Carnmt1, Cask, Castor1, Cavin1, Cbfb, Cbs, Ccdc112, Ccdc160, Ccdc190, Ccdc30,
Ccdc32, Ccdc57, Ccdc6, Ccdc61, Ccdc71l, Ccdc78, Ccdc88a, Ccdc88c, Ccl27a, Ccn1, Ccn2, Ccnd1, Ccno, Ccnq, Ccp110, Cd151, Cd59a, Cd63, Cd68, Cd99l2, Cdc14a, Cdc20, Cdc25a, Cdc26, Cdc42,
Cdc42bpa, Cdc42bpg, Cdc42ep1, Cdc42se1, Cdc73, Cdca5, Cdh13, Cdh20, Cdh24, Cdipt, Cdk12, Cdk2, Cdk2ap1, Cdk5r2, Cdk5rap2, Cdk7, Cdkl1, Cdr2, Cdv3, Cebpb, Cecr2, Celsr2, Celsr3, Cemip, Cenph,
Cenpm, Cenpp, Cenps, Cenpv, Cep120, Cep128, Cep152, Cep164, Cep192, Cep95, Cerkl, Cers2, Cers6, Cfap157, Cfap184, Cfap36, Cfap44, Cfap69, Cflar, Chac2, Chadl, Chchd7, Chd3, Chd4, Chd6,
Chd9, Chka, Chlsn, Chm, Chmp1b2, Chmp4b, Chrna7, Chrnb1, Chst11, Chst14, Chst8, Ciao2a, Cib2, Cimip6, Cirsr, Cited1, Cklf, Clasp2, Cldn15, Cldn5, Clhc1, Clic1, Clic4, Clmp, Clock,
Clpb, Cmip, Cmpk2, Cmtm5, Cndp2, Cnot3, Cntn4, Cntn6, Cobll1, Col11a2, Col20a1, Comt, Comtd1, Coro2a, Cox5b, Cox7a1, Cpeb4, Cpne9, Cpsf6, Cpt1b, Cpt2, Cracdl, Creb1, Crebbp, Crlf2,
Crnde, Crtc3, Cryab, Csmd1, Csmd3, Csnk1a1, Csnk1g3, Csnk2a2, Csrp1, Csrp2, Cstf3, Cstpp1, Ctdspl, Ctnna1, Ctps2, Ctso, Ctsw, Ctsz, Cttnbp2, Ctxnd1, Cuedc1, Cxadr, Cxcr4, Cyb561, Cyb5r1,
Cyba, CYHR1, Cyp27a1, Cyp2j9, Cyp7b1, D030025P21Rik, D130043K22Rik, D330050G23Rik, D430020J02Rik, D630041G03Rik, D630045J12Rik, Daam2, Dach1, Dagla, Dalrd3, Dapk1, Dazl, Dcaf1, Dcaf12l1, Dcbld1, Dcdc2b, Dclk2, Dcxr, Ddah2, Ddo,
Ddr1, Ddx31, Decr1, Dennd1b, Depdc1b, Dera, Derl3, Det1, Dgcr6, Dgka, Dgkz, Dhrs7, Dhx32, Dhx38, Dio2, Dip2b, Dipk1c, Dixdc1, Dlat, Dlg1, Dlg5, Dlgap4, Dll1, Dmwd, Dna2,
Dnaaf4, Dnaaf5, Dnah11, Dnajb5, Dnajc6, Dnal1, Dnase2a, Dnmbp, Dnmt3b, Dnph1, Dock6, Dok7, Dpf1, Dpp10, Dpp6, Dpysl3, Dqx1, Dscaml1, Dsel, Dst, Dtna, Dtx3, Dtx4, Dusp7, Dync1i1,
Dync2h1, Dync2li1, Dynlrb2, Dynlt1a, Dynlt1b, Dynlt4, Dyrk1a, Dyrk2, Dzip1l, E030003E18Rik, E130102H24Rik, E130308A19Rik, E230029C05Rik, E2f1, E2f3, E2f7, E530011L22Rik, Ebf1, Ebf4, Ebp, Ece2, Echdc2, Ecm1, Edn1, Eef2kmt,
Eeig1, Eeig2, Efemp2, Efhc1, Efhc2, Efna1, Efnb2, Efs, Eif2ak2, Eif5a2, Elavl4, Elf3, Ell2, Elovl1, En1, Enah, Enc1, Endod1, Enpp2, Entpd2, Eogt, Epas1, Epb41l3, Epb41l4b, Epha3,
Epha4, Epha8, Ephb3, Ephb6, Ephx1, Ephx2, Epn3, Epor, Eprs1, Eps8, Erbb4, Erbin, Erc2, Ercc2, Ercc6l, Eri2, Erich6, Ermn, Esam, Esrrg, Erf, Etnppl, Eva1a, Evi5l, Evl,
Ewsr1, Exoc4, Extl1, Ezh2, Ezr, F3, F420014N23Rik, Fah, Fam107a, Fam110a, Fam110b, Fam110d, Fam120a, Fam120aos, Fam131a, Fam133b, Fam13a, Fam171a2, Fam184b, Fam20a, Fam20c, Fam219a, Fam229a, Fam3c, Fam43b,
Fam53b, Fam78a, Fanca, Fanci, Fank1, Fastkd2, Fbxl17, Fbxl21, Fbxl22, Fbxl8, Fbxo10, Fbxo17, Fbxo43, Fcer1g, Fcgrt, Fcho2, Ferry3, Fgd4, Fgf1, Fgfr3, Fhdc1, Fhl1, Fiz1, Fjx1, Fkbp1b,
Fkbpl, Flt1, Flt3l, Fmnl1, Fmnl3, Fnbp1l, Fndc3a, Fndc3b, Fndc5, Folh1, Fosb, Foxc1, Foxh1, Foxm1, Foxq1, Frat1, Frmd3, Frmd4a, Fryl, Frzb, Fsbp, Fscn1, Fstl1, Fstl4, Fxyd6,
Rufy3, Fzd5, Fzd8, G0s2, G630025P09Rik, G6B, G6pc3, Gab1, Gab3, Gabpb1, Gabra6, Gad1, Gad1os, Gad2, Gadd45g, Gal3st1, Gal3st3, Gale, Galnt10, Galnt15, Galnt16, Gapvd1, Garnl3, Gas1, Gas2l1,
Gatad1, Gatm, Gemin8, Gfpt2, Ggn, Ggt7, Ghdc, Ghr, Gins2, Gins4, Gja1, Gjc1, Gjc3, Gjd2, Gjd2os, Gk5, Gkap1, Glb1, Gldc, Glis2, Glt1d1, Gm10649, Gm10658, Gm11762, Gm11978,
Gm13286, Gm14169, Gm14204, Gm14322, Gm14325, Gm14403, Gm14858, Gm15850, Gm16386, Gm16596, Gm16998, Gm2011, Gm20324, Gm20554, Gm20743, Gm2518, Gm5069, Gm5086, Gm5087, Gm5089, Gm5124, Gm5126, Gm5141, Gm5860, Gm6277,
Gm6644, Gm6787, Gm6936, Gm7367, Gm7457, Gm9895, Gna12, Gnal, Gnb5, Gng10, Gng11, Golim4, Golm1, Gon4l, Gpat3, Gpha2, Gpm6b, Gpr137b-ps, Gpr146, Gpr151, Gpr157, Gpr173, Gpr37, Gpr37l1, Gpr61,
Gpr68, Gpr85, Gprasp1, Gprasp2, Gprc5c, Gpsm2, Gpx3, Gramd2b, Grhl1, Gria4, Grid1, Grk2, Grm4, Grm7, Gsg1l, Gstt2, Gtf2f2, Gtf2ird1, Gtf3c4, Gtf3c6, Gtpbp3, Gucy1a2, Gusb, Gsr, H1f5,
H2ac12, H2ac7, H2ac8, H2bc12, H2bc3, H2bc7, H2bc8, H2bc9, H3c3, H3c7, H3f3a, H4c8, H4c9, Hacl1, Hadh, Hapstr1, Hapstr2, Haus7, Hbp1, Hcn1, Hcrt, Hdac5, Hdac6, Hddc2, Hdx,
Heatr5a, Hebp1, Hebp2, Hectd3, Hectd4, Helb, Helz, Henmt1, Hepacam, Herc1, Hes1, Hey2, Hid1, Hif3a, Hipk1, Hipk2, Hivep1, Hjurp, Hk2, Hmg20b, Hmgn5, Hmgxb4, Hnrnpab, Homer2, Homer3,
Hpcal4, Hpn, Hrct1, Hrk, Hs3st5, Hs6st2, Hsd17b11, Hsd17b8, Hsf4, Hspa12a, Hspa8, Hspb1, Hspb2, Hspb8, Htra1, Htt, Hyal1, Hyal2, Hycc1, Dap, Ica1l, Icosl, Ier5l, Ifi30, Ift22,
Ift70a1, Ift70b, Igbp1, Igdcc3, Igfbp3, Il17re, Il1rap, Il1rapl1, Il23a, Impa2, Inha, Insyn1, Intu, Ipo13, Iqsec2, Iqsec3, Irak2, Irak4, Irf1, Irf9, Irgm1, Irx1, Irx2, Irx5, Ism1,
Isoc1, Isyna1, Itga6, Itgav, Itgb7, Itgb8, Itm2a, Itm2b, Itm2c, Itpk1, Itpkb, Itpr2, Itpr3, Itsn1, Itsn2, Jag1, Jag2, Jakmip3, Jazf1, Jcad, Kank2, Kank3, Kazald1, Kbtbd6, Kcmf1,
Kcnd3, Kcnd3os, Kcnh1, Kcnip4, Kcnj11, Kcnj2, Kcnj3, Kcnk10, Kcnk5, Kcnma1, Kcnn3, Kcnq3, Kcnq4, Kcns2, Kcnt1, Kctd12, Kctd19, Kdm2b, Kdm3a, Khdrbs2, Kif16b, Kif21b, Kif24, Kif5c, Kifap3,
Kifc2, Kit, Kitl, Klf11, Klf16, Klf3, Klf4, Klf6, Klhl17, Klhl25, Klhl33, Kmt2a, Knl1, Kptn, Krtcap3, Ky, Kyat3, L3mbtl3, Lama2, Lamc1, Lancl2, Lancl3, Laptm4b, Larp1, Lats1,
Lats2, Lcat, Lcorl, Ldaf1, Ldoc1, Lemd1, Lemd3, Lgals1, Lgals3bp, Lgr5, Lhpp, Lhx5, Limk1, Lipe, Lipo1, Llgl2, LOC100504608, LOC100504703, Lonrf1, Lpar6, Lratd2, Lrfn1, Lrguk, Lrig1, Lrp1b,
Lrp8, Lrrc10, Lrrc36, Lrrc49, Lrrc58, Lrrc8c, Lrrfip1, Lrrn3, Lrrtm2, Lrtm2, Lsm11, Lsm5, Ltbp2, Lxn, Ly6g6d, Ly96, Lyl1, Mab21l1, Macrod1, Maf, Mafb, Mafk, Magee1, Magee2, Magi3,
Mal, Man1a, Man2b2, Map3k5, Map3k6, Map4k3, Map7, Mapk11, Mapk3, Mapkapk3, Mapre3, Marchf4, Marchf9, Mark1, Marveld1, Masp1, Mast3, Matk, Mboat2, Lpcat4, Mc1r, Mcm2, Mcm5, Mdga1, Mdh1, Mdh1b,
Med12l, Med13, Med13l, Med16, Med30, Meg3, Megf10, Megf8, Meis1, Men1, Mertk, Metrn, Metrnl, Mettl1, Mettl15, Mettl18, Mettl4, Mex3a, Mfap4, Mfsd2a, Mfsd8, Mga, Mia2, Mical3, Mief2,
Mill2, Mims2, Mindy4, Minpp1, Mir100hg, Mir106b, Mir1192, Mir124-2hg, Mir125b-1, Mir132, Mir150, Mir1901, Mir1904, MIR193, Mir195a, Mir210, Mir212, Mir219a-2, Mir25, Mir3064, Mir324, Mir344, Mir497, Mir5100, Mir5130,
Mir5136, Mir9-2, Mir92b, Mir93, Mis18bp1, Miso1, Mllt1, Mllt6, Mmgt1, Mn1, Mnd1, Mob3c, Mobp, Mog, Morc4, Mpdz, Mpp2, Mras, Mrln, Mrpl19, Mrpl23, Mrps30, Msantd3, Msh5, Msi1,
Msl1, Msmp, Msra, Msrb2, Msrb3, Msx2, Mag, Mtcl3, Mtfp1, Mthfs, Mthfsl, Mtmr11, Mtmr12, Mtmr3, Mxd1, Mxi1, Mxra7, Mybl1, Mycbpap, Mycn, Myef2, Myh14, Myl6b, Myo10, Myo1e, Myo1c, Nmi,
Mzt1, N4bp2, Naa50, Naca, Nacc1, Nacc2, Nav1, Nbas, Ncald, Ncam2, Ncapg, Ncapg2, Nckap5l, Ncoa1, Nde1, Ndnf, Ndp, Ndrg1, Ndrg2, Ndufa6, Ndufab1, Ndufb4, Nebl, Necab1, Nedd4,
Nefh, Nek6, Nek7, Nes, Nf2, Nfe2l2, Nfe2l3, Nfic, Nfix, Nfkb2, Nfkbiz, Nfx1, Nhlrc3, Nhp2, Nhsl1, Nhsl2, Niban2, Nipsnap3b, Nkiras1, Nkpd1, Nle1, Nln, Nlrx1, Nmb, Nnt,
Myc, Nol4l, Nol8, Notch1, Notch2, Notch4, Npas2, Npas3, Npb, Npepl1, Nphp1, Cnp, Nppc, Nptx1, Nqo1, Nr2f1, Nr2f1os, Nr2f6, Nr3c1, Nr4a2, Tec, Nr6a1, Nrarp, Nrip3, Nrn1l, Nrros,
Nrsn1, Nsg2, Nsun2, Nt5e, Ntm, Nuak2, Nudt13, Nudt17, Nudt2, Nudt4, Nudt7, Nup35, Nxph3, Nyx, Obi1, Ocrl, Ogfod2, Ogt, Ola1, Olig1, Omg, Onecut2, Opn3, Id3, Osbpl3,
Otud4, Pabir2, Pacrgl, Pafah1b3, Pak4, Pakap, Palm, Pam, Pantr1, Panx1, Pag1, Pard3, Parp3, Parp4, Parp8, Pax3, Pax6os1, Pbx1, Pbx2, Pbx3, Pbx4, Pcbd1, Pcbd2, Pcdh1, Pcdh11x,
Pcdh19, Pcdh8, Pcdhac2, Pcdhb14, Pcdhb20, Pcdhga1, Pcdhga11, Pcdhga12, Pcdhga3, Pcdhga5, Pcdhga7, Pcdhgb7, Pcdhgc3, Pcdhgc4, Pced1b, Pcnx1, Pcp2, Pcp4l1, Pcsk2os1, Pcsk4, Pctp, Pdcd2, Pde1b, Pde3a, Pde4b,
Pde7b, Pdgfb, Pdia5, Pdlim5, Pdpn, Pds5a, Peg10, Peg3, Per2, Pgam2, Pgap2, Pgghg, Pgk1, Pgm1, Pgpep1, Pgrmc1, Phax, Phc1, Phf2, Phf21a, Phka1, Phkg1, Phlpp2, Phyhd1, Pid1,
Pik3c2b, Pik3c3, Pim1, Pkdcc, Pkp2, Pla2g7, Plag1, Plcb1, Plcd1, Plcl1, Pld1, Pld2, Plek2, Plekhb2, Plekhg2, Plekhn1, Plekho2, Plin3, Plin4, Plk4, Pllp, Plod2, Plpbp, Pls3, Plscr4,
Plxna4, Plxnb1, Plxnd1, Pmepa1, Pmpcb, Pnck, Pnma3, Poc1a, Poglut3, Pold1, Pole, Pole2, Polr3a, Polr3e, Pon2, Pou3f2, Pou3f3, Pou3f4, Ppara, Ppcdc, Ppfia4, Ppfibp1, Ppia, Ppil6, Ppm1m,
Ppp1cc, Ppp1r13l, Ppp1r14c, Ppp1r16b, Ppp1r1a, Ppp1r1b, Ppp1r35, Ppp2r3a, Ppp2r5c, Ppp3ca, Ppp4r2, Ppp4r4, Prag1, Prc1, Prcc, Prdm10, Prdm4, Prim1, Prkag2, Prkar2b, Prkcq, Pkd1, Prkra, Prmt2ip, Proser1,
Prpf4, Prr18, Prrc1, Prrg1, Prss53, Psd2, Psme1, Psme3ip1, Psme4, Ptchd1, Ptdss2, Ptgr3, Ptk7, Ptp4a2, Ptpn13, Ptpn21, Ptpn9, Ptprf, Ptprg, Ptprk, Ptprt, Ptprz1, Ptrh1, Pum1, Pus7l,
Pvalb, Pwwp3b, Pxmp2, Pmp22, Pycard, Pygm, Pygo1, Qki, Rab11a, Rab12, Rab26, Rab33a, Rab34, Rab3c, Rab3il1, Rab3ip, Rab40b, Rab42, Rabgap1l, Racgap1, Rad18, Rad51ap1, Radil, Rai1, Rai14, Rai2,
Rala, Ralgps1, Ramp3, Ranbp3l, Ranbp9, Rap1a, Rap1gap2, Rap2c, Rapgef1, Rara, Rarb, Rasa4, Rasal1, Rasgef1b, Rasgef1c, Rasgrf1, Rasl10b, Rasl11a, Rassf2, Rassf3, Rassf6, Rbbp5, Rbbp7, Rbfa, Rbfox1,
Rbis, Rbm11, Rbm12b1, Rbm15b, Rbm41, Rbm43, Rbm45, Rbms1, Rbpms, Rcan2, Rdh11, Rdh12, Rdh5, Rec8, Reep4, Reep6, Reps1, Reps2, Resp18, Retreg1, Rexo5, Rfc3, Rfc5, Rffl, Rfwd3,
Rfx4, Rfx7, Rfx8, Rgl2, Rgma, Rgs12, Rgs17, Rgs19, Rhno1, Rhobtb3, Rhoq, Rhpn2, Rilp, Rilpl1, Rimbp2, Rit2, Rmi2, Rmp24, Rnd2, Rnf225, Rnf26, Rock2, Ror1, Rorb, Rorc,
Rpgr, Rpl10, Rpl15, Rpp40, Rps2, Rps4l, Rras, Rreb1, Rrm1, Rrp7a, Rrp9, Rsl1, Rspry1, Rsrc1, Rtbdn, Rtl6, Rtl8c, Rtn2, Rtn3, Rtn4rl1, Rwdd2b, Rwdd3, Rybp, S100a1, S100a13,
S100b, S1pr1, S1pr2, S1pr5, Sack1a, Sacs, Samd1, Samd14, Samd4, Sapcd2, Sart3, Sash1, Scaf1, Scaf11, Sccpdh, Scd2, Scg3, Scmh1, Scn2a, Scrg1, Scrn3, Scrt2, Sdad1, Sdc1, Sdc3,
Sdc4, Sebox, Sel1l3, Selenbp1, Selenoo, Sema4b, Sema4g, Sema5a, Sema6a, Septin6, Serping1, Serpinh1, Sertad3, Sestd1, Setdb1, Sfxn1, Sgce, Sgk3, Sgpp1, Sgsm1, Sgtb, Sh3bgr, Sh3bp1, Sh3bp2, Sh3bp4,
Sh3tc2, Shank1, Shank3, Shb, Shcbp1l, Shkbp1, Shmt2, Shtn1, Simc1, Sin3a, Sipa1, Six5, Ski, Slain1, Slc12a2, Slc12a4, Slc16a11, Slc18a1, Slc19a2, Slc1a3, Slc1a5, Slc23a2, Slc24a2, Slc25a1, Slc25a18,
Slc25a37, Slc25a46, Slc26a5, Slc27a1, Slc29a4, Slc32a1, Slc35b1, Slc35b4, Slc39a10, Slc40a1, Slc41a3, Slc4a2, Slc5a5, Slc5a6, Slc60a2-ps2, Slc67a2, Slc68a2, Slc6a1, Slc7a1, Slc9a6, Slc9a9, Slit3, Slitrk2, Smad1, Smad3,
Smarca1, Smim48, Smoc1, Smpd2, Smpd4, Smpd5, Sms, Smtn, Snca, Snhg17, Snhg18, Snhg26, Snhg9, Snn, Snora16a, Snora44, Snora61, Snora64, Snord47, Snord99, Snph, Snrk, Sntg1, Snx10, Snx19,
Snx7, Soat1, Socs3, Socs6, Socs7, Sorbs3, Sorcs1, Sorcs3, Sord, Sorl1, Sort1, Sowahb, Sox1, Sox10, Sox11, Sox12, Sox18, Sox21, Spaca9, Spag4, Spag5, Sparcl1, Specc1, Spef1, Spef1l,
Spire2, Spmap1, Spmip4, Spns2, Spock3, Spsb1, Sqle, Sqor, Srbd1, Srd5a1, Srebf1, Srf, Srgn, Srpk1, Ssbp3, Ssh3, Sspn, Sstr3, St6galnac3, Stap2, Stard10, Stard4, Stard6, Stard8, Stau2,
Steap2, Sting1, Stk10, Stk11, Stk3, Stk39, Stmn2, Stmn4, Stox1, Stx1a, Stx3, Suco, Suds3, Susd2, Sv2a, Sv2c, Svbp, Sybu, Syde1, Syncrip, Syndig1, Syndig1l, Syne2, Syne4, Synm,
Synpo, Synpo2, Synpr, Syt12, Syt14, Tada2b, Taf6l, Tafa5, Tagap1, Tanc2, Tapbp, Tas1r3, Tbc1d19, Tbc1d24, Tbc1d2b, Tbc1d31, Tbc1d8b, Tbl1x, Tceal1, Tceal6, Tceal9, Tcerg1l, Tcf7l2, Tcim, Tcof1,
Tcte2, Tdrp, Tead4, Tedc1, Tektip1, Tent5a, Tent5c, Terb1, Terc, Terf2, Tesk2, Tex26, Tfdp2, Tgfa, Tgfb1i1, Tgfbr1, Thoc7, Ticam1, Timm22, Timm8a1, Timp3, Timp4, Tinf2, Tirap, Tjp1,
Tlcd1, Tle1, Tle2, Tmbim1, Tmc6, Tmco4, Tmed10, Tmed2, Tmem117, Tmem121, Tmem126a, Tmem144, Tmem158, Tmem160, Tmem167b, Tmem179b, Tmem181a, Tmem190, Tmem220, Tmem229a, Tmem231, Tmem35b, Tmem47, Tmem59l, Tmem81,
Tmie, Tmppe, Tmsb15b2, Tmsb4x, Tmtc4, Tnfrsf21, Tnfsf12, Tnpo1, Tom1l1, Tomm20, Tomm40, Tomm40l, Tonsl, Top6bl, Tor2a, Tor3a, Tradd, Traf3, Traf4, Tram1l1, Trank1, Trf, Trib2, Trib3, Trim45,
Trim46, Trip12, Trip6, Trmt1, Trmt2b, Tro, Trp53cor1, Trp53i13, Trp73, Trpm4, Tsc22d2, Tsc22d4, Tshz3, Tspan14, Tspan2, Tspan2os, Tspan31, Tspan33, Tspyl5, Tstd3, Ttc12, Ttc16, Ttc39b, Ttc7b, Ttc9,
Ttll3, Tub, Tuba8, Txndc5, Txnl4b, Txnrd2, Tyms, Tyrobp, Tzmp1, Uap1l1, Uba1, Ubald2, Ubash3b, Ube2l6, Ube2t, Ucp2, Ufm1, Ugp2, Unc119, Unc13b, Unc13d, Unc45a, Unc5a, Unc5c, Ung,
Unkl, Uprt, Usf2, Usf3, Ush1g, Usp29, Usp3, Usp54, Vamp8, Vasp, Vat1l, Vegfc, Vgll4, Vim, Vipr2, Vmn2r29, Vps37d, Vsnl1, Vstm2a, Vwa7, Wdr1, Wdr18, Wdr47, Wdr54, Wfikkn1,
Wfs1, Wipi1, Wiz, Wscd1, Wwc2, Xk, Xkr4, Xpo6, Xylt1, Ydjc, Zbtb10, Zbtb16, Zbtb18, Zbtb22, Zbtb39, Zbtb40, Zbtb47, Zbtb7a, Zc3h12b, Zcchc14, Zcchc24, Zcchc7, Zdhhc18, Zdhhc20, Zfand1,
Zfand4, Zfp111, Zfp119a, Zfp142, Zfp184, Zfp28, Zfp281, Zfp30, Zfp362, Zfp365, Zfp40, Zfp418, Zfp429, Zfp442, Zfp449, Zfp462, Zfp516, Zfp52, Zfp524, Zfp54, Zfp551, Zfp558, Zfp58, Zfp593, Zfp595,
Zfp597, Zfp599, Zfp608, Zfp609, Zfp629, Zfp65, Zfp652os, Zfp677, Zfp692, Zfp703, Zfp729a, Zfp746, Zfp758, Zfp773, Zfp777, Zfp783, Zfp800, Zfp810, Zfp811, Zfp85, Zfp85os, Zfp870, Zfp942, Zfp943, Zfp944,
Zfp945, Zfp959, Zfp971, Zfp974, Zfp983, Zfp995, Zfpl1, Zfpm1, Zfta, Zic1, Zic4, Zik1, Zmat4, Zmym2, Zmym4, Zmym5, Zmynd8, Znrf2, Znrf3, Zpbp
